positive regulation of locomotion
Homo sapiens, miEAA, miRPathDB GO Biological process mature

microRNAs (74):
- hsa-miR-153-3p
- hsa-miR-574-3p
- hsa-miR-143-3p
- hsa-miR-31-5p
- hsa-miR-128-3p
- hsa-miR-199a-3p
- hsa-miR-429
- hsa-miR-33a-5p
- hsa-miR-625-3p
- hsa-miR-140-5p
- hsa-miR-26a-5p
- hsa-miR-199a-5p
- hsa-miR-200b-3p
- hsa-miR-452-5p
- hsa-miR-1-3p
- hsa-miR-206
- hsa-miR-200c-3p
- hsa-miR-124-3p
- hsa-miR-181a-5p
- hsa-miR-133b
- hsa-miR-135a-5p
- hsa-miR-139-5p
- hsa-miR-29c-3p
- hsa-miR-4456
- hsa-miR-146a-5p
- hsa-miR-29b-1-5p
- hsa-miR-101-3p
- hsa-miR-376c-3p
- hsa-miR-451a
- hsa-miR-6825-3p
- hsa-miR-9-5p
- hsa-miR-378b
- hsa-miR-5003-5p
- hsa-miR-34c-5p
- hsa-miR-27a-3p
- hsa-miR-1181
- hsa-miR-1178-5p
- hsa-miR-125b-1-3p
- hsa-miR-223-3p
- hsa-miR-497-5p
- hsa-miR-29b-3p
- hsa-miR-155-5p
- hsa-miR-23b-3p
- hsa-miR-1255a
- hsa-miR-144-3p
- hsa-miR-34a-5p
- hsa-miR-543
- hsa-miR-152-3p
- hsa-miR-23a-3p
- hsa-miR-21-5p
- hsa-miR-218-5p
- hsa-miR-30a-5p
- hsa-miR-185-5p
- hsa-miR-125a-5p
- hsa-miR-630
- hsa-miR-486-5p
- hsa-miR-7-1-3p
- hsa-miR-29a-3p
- hsa-miR-297
- hsa-miR-203a-3p
- hsa-miR-422a
- hsa-miR-148a-3p
- hsa-miR-1255b-5p
- hsa-miR-145-5p
- hsa-miR-184
- hsa-miR-182-5p
- hsa-miR-126-3p
- hsa-miR-663a
- hsa-miR-31-3p
- hsa-miR-204-5p
- hsa-miR-138-5p
- hsa-miR-22-3p
- hsa-miR-106a-5p
- hsa-miR-224-5p
